increased uterus leiomyoma incidence
Mus musculus, Mouse Genome Informatics, Mammalian Phenotype annotations of single-gene genotypes

greater than the expected number of a benign tumor derived from smooth (nonstriated) muscle of the uterus, occurring in a specific population in a given time period

Identifier: MP:0003570
Synonyms: increased fibroid uterus incidence; increased uterine fibroid incidence; increased uterine fibroma incidence; increased uterine fibromyoma incidence; increased uterine leiomyoma incidence
Parent terms: is a increased leiomyoma incidence; is a increased uterus tumor incidence

Genes whose perturbation gives this phenotype (3):
- Rint1 (RAD50 interactor 1): Rint1<tm1Whl>/Rint1<+> PMID:17470549
- Tsc1 (TSC complex subunit 1): Tsc1<tm1Hin>/Tsc1<+> PMID:11438694
- Htatip2 (HIV-1 Tat interactive protein 2): Htatip2<tm1Hx>/Htatip2<tm1Hx> PMID:14695192
